PF 04691502
Homo sapiens, Enrichr library DGIdb Drug Targets 2024

Set type: protein targets of a drug or compound
Resource: https://dgidb.org/

Genes (12):
PIK3R1 PIK3CG PIK3R2 CDKN2A PIK3CB PIK3CA PIK3CD FLT3 PTEN PIK3R3 MTOR PIK3R5
